Therapeutic Target Database, successful target

Drugs by highest clinical status
Approved: Fospropofol disodium (modulator); Heptabarbital (antagonist); Aprobarbital (binder); Enflurane (suppressor); Halothane (antagonist); Isoflurane (agonist); Bromazepam (binder); Acamprosate (agonist); Desflurane (antagonist); Lindane (antagonist); Sevoflurane (antagonist); Zopiclone (binder); Artemisinin SP (agonist); Dihydroergotoxine (agonist); Barbiturate (agonist); E-2007 (modulator)
Phase 3: FASORACETAM (modulator)
Phase 2/3: CX-516 (modulator)
Phase 2a: BIIB104 (activator)
Phase 2: Coluracetam (modulator); Mibampator (agonist); Selurampanel (antagonist); TRO-19622 (antagonist); Talampanel (antagonist); CX1789 (agonist); CX-717 (modulator); PF-04958242 (activator); AZD7325 (agonist); TAK-653 (activator); CX-1739 (agonist)
Phase 1: ZK-200775 (inhibitor); TAK-137 (modulator); AZD-8418 (modulator); NBQX (inhibitor)
Discontinued in Phase 2: ELB-139 (modulator); IPENOXAZONE (modulator); S-18986 (modulator); Becampanel (antagonist); YM-90K (inhibitor)
Discontinued in Phase 1: GSK729327 (modulator); S-1746 (antagonist)
Preclinical: BIIR-777 (modulator); TP-023 (modulator); GYKI-47261 (antagonist); CX-1501 (modulator); TPT-43 (modulator)
Terminated: PNQX (antagonist); NS-257 (antagonist); ACEA-2085 (antagonist); NS-377 (antagonist); GYKI-52466 (inhibitor); GYKI-53655 (inhibitor); IDRA-21 (modulator); Zonampanel (inhibitor); L-698544 (antagonist)
Investigative: 4,5,6,7-tetrahydroisoxazolo-[5,4-c]-pyridin-3-ol (agonist); N-methylbicuculline (antagonist); LY-392098 (modulator); LY-314657 (modulator); Bicuculline (antagonist); (S)-WILLARDIINE (inhibitor); Piriqualone (inhibitor); N-(4-hydroxyphenylpropanyl)-spermine (inhibitor); 2-AMINO-3-(4-HYDROXY-1,2,5-OXADIAZOL-3-YL)PROPIONIC ACID (STRUCTURAL MIX) (inhibitor); (S)-AMPA (inhibitor); Muscimol (agonist); RPR-118723 (inhibitor); 7-chloro-3-hydroxyquinazoline-2,4-dione (inhibitor); [3H]CNQX (inhibitor); DNQX (inhibitor); [3H]kainate (inhibitor)

Class: Chloride channel
Synonyms: Glutamate receptor ionotropic, AMPA; Glutamate receptor; AMPA selective glutamate receptor; AMPA receptor
Target: Glutamate receptor AMPA (GRIA)
